Set: cellular response to molecule of bacterial origin (GO:0071219)
Species: Danio rerio
Database: FishEnrichr library GO Biological Process 2018
Set type: genes annotated to a Gene Ontology biological process

Genes (27):
LOC101883994, si:ch211-24o10, nr1h5, tet1, il17c, cxcl20, nr1h3, LOC567656, hhla2a, nr1h4, LOC100334604, ldlra, il17d, cxcl11.7, il13, cxcl8b, il17a/f3, cxcl18b, shpk, hhla2b, cxcl19, si:dkey-22i16, si:dkey-15j16, cxcl8a, LOC103909728,
si:ch211-241b2, tet3
